Organism: Rattus norvegicus
Source: Gene Ontology annotations
Aspect: biological process
Evidence codes: IDA direct assay; IMP mutant phenotype

Genes annotated directly (6):
- Mir297 (microRNA 297): involved in, IDA PMID:21816899
- Mir28 (microRNA 28): involved in, IDA PMID:21816899
- Mir1 (microRNA 1): involved in, IDA PMID:21816899
- Mir296 (microRNA 296): involved in, IDA PMID:21816899
- Rap1gap (Rap1 GTPase-activating protein): involved in, IMP PMID:17646383
- Mir290 (microRNA 290): involved in, IDA PMID:21816899

GO term: negative regulation of thyroid gland epithelial cell proliferation
Any process that stops, prevents or reduces the frequency, rate or extent of thyroid gland epithelial cell proliferation.
Identifier: GO:1904442
Synonyms: down regulation of thyroid gland epithelial cell proliferation; down-regulation of thyroid gland epithelial cell proliferation; downregulation of thyroid gland epithelial cell proliferation
Parent terms: is a negative regulation of epithelial cell proliferation; is a negative regulation of developmental process; is a negative regulation of multicellular organismal process; is a regulation of thyroid gland epithelial cell proliferation
Regulates: negatively regulates thyroid gland epithelial cell proliferation
